thrombopoietin-mediated signaling pathway
Canis lupus familiaris, Gene Ontology annotations

The series of molecular signals initiated by thrombopoietin binding to its receptor on the surface of a target cell, and ending with the regulation of a downstream cellular process, e.g. transcription.

Identifier: GO:0038163
Synonyms: THPO signaling pathway; THPO/MPL signaling pathway; thrombopoietin receptor signaling pathway
Parent terms: is a chemokine-mediated signaling pathway
Aspect: biological process
Evidence codes: IBA biological aspect of ancestor; IEA electronic annotation; ISS sequence or structural similarity

Genes annotated directly (6):
- JAK2 (Janus kinase 2): involved in, IEA
- MPL (MPL proto-oncogene, thrombopoietin receptor): involved in, IBA; IEA
- RBM15 (RNA binding motif protein 15): involved in, IEA
- SH2B3 (SH2B adaptor protein 3): involved in, IBA; IEA
- STAT5A (signal transducer and activator of transcription 5A): involved in, IEA
- THPO (thrombopoietin): involved in, IBA; IEA; ISS
